FBXO9 (Homo sapiens): relations recorded in curated interaction databases

FBXO9 interacts with CALM1 (BioGRID) [PMID 15840729]; CALM2 (BioGRID) [PMID 15840729]; CALM3 (BioGRID) [PMID 15840729]; CARM1 (BioGRID) [PMID 34480022]; COPS5 (IntAct/BioGRID) [PMID 21145461]; CUL1 (IntAct/BioGRID) [PMID 21145461, 29103612]; EEF2 (IntAct/BioGRID) [PMID 28514442, 33961781]; GFOD1 (IntAct/BioGRID) [PMID 26186194, 28514442, 33961781]; HSP90AA1 (BioGRID) [PMID 22939624]; HSP90AB1 (IntAct) [PMID 22939624]; MTOR (IntAct/DIP) [PMID 23263282]; PRKN (BioGRID) [PMID 35256949]; RBX1 (BioGRID) [PMID 33961781]; RICTOR (IntAct/DIP) [PMID 23263282]; RPTOR (IntAct/DIP) [PMID 23263282]; S100P (BioGRID) [PMID 33961781]; SKP1 (IntAct/DIP/BioGRID/HPRD) [PMID 10531035, 17463251, 20596027, 22632967, 27705803, 32296183 and 1 more]; SPG11 (IntAct); TELO2 (IntAct/DIP) [PMID 23263282]; TTI1 (IntAct/DIP) [PMID 23263282]; XPO1 (BioGRID) [PMID 26673895].
FBXO9 is in a complex with CUL1 (IntAct) [PMID 14681455, 15520277, 23263282, 34445249, 35025031]; RBX1 (IntAct) [PMID 14681455, 15520277, 23263282, 34445249, 35025031]; SKP1 (IntAct) [PMID 14681455, 15520277, 23263282, 34445249, 35025031].